PD170085
Homo sapiens, Probes & Drugs

Targets (8):
- CCNA1 (cyclin A1): cellular pActivity 6.68
- CCNH (cyclin H): biochemical pActivity 5.26
- CCNT1 (cyclin T1): biochemical pActivity 6.86
- CDK13 (cyclin dependent kinase 13): covalent
- CDK2 (cyclin dependent kinase 2): cellular pActivity 6.68
- CDK7 (cyclin dependent kinase 7): biochemical pActivity 5.26
- CDK9 (cyclin dependent kinase 9): biochemical pActivity 6.86
- MNAT1 (MNAT1 component of CDK activating kinase): biochemical pActivity 5.26
